GW 803430
Homo sapiens, Probes & Drugs

Targets (19):
- ADRA1D (adrenoceptor alpha 1D): biochemical pActivity 5.22
- ADRA2A (adrenoceptor alpha 2A): biochemical pActivity 5.53
- CHRM1 (cholinergic receptor muscarinic 1): biochemical pActivity 5.91
- CHRM3 (cholinergic receptor muscarinic 3): biochemical pActivity 5.38
- CHRM4 (cholinergic receptor muscarinic 4): biochemical pActivity 5.77
- CHRM5 (cholinergic receptor muscarinic 5): biochemical pActivity 5.58
- CYP2C19 (cytochrome P450 family 2 subfamily C member 19): biochemical pActivity 5.03
- CYP2D6 (cytochrome P450 family 2 subfamily D member 6 (gene/pseudogene)): biochemical pActivity 4.52
- CYP3A4 (cytochrome P450 family 3 subfamily A member 4): biochemical pActivity 5.16
- DRD3 (dopamine receptor D3): biochemical pActivity 6.12
- HRH3 (histamine receptor H3): cellular pActivity 6.68
- HTR1D (5-hydroxytryptamine receptor 1D): biochemical pActivity 5.45
- HTR2B (5-hydroxytryptamine receptor 2B): biochemical pActivity 6.28
- HTR2C (5-hydroxytryptamine receptor 2C): biochemical pActivity 6.05
- HTR5A (5-hydroxytryptamine receptor 5A): biochemical pActivity 6.25
- KCNH2 (potassium voltage-gated channel subfamily H member 2): cellular pActivity 5.93
- MCHR1 (melanin concentrating hormone receptor 1): antagonist; biochemical pActivity 9.3; cellular pActivity 8.18
- SIGMAR1 (sigma receptor chaperone 1): biochemical pActivity 7.92
- TMEM97 (transmembrane protein 97): biochemical pActivity 6.73
